Organism: Homo sapiens
Source: DrugCentral

Targets (4):
- NR3C1 (nuclear receptor subfamily 3 group C member 1): pIC50 7.796; nuclear hormone receptor
- PGR (progesterone receptor): pIC50 9.678; nuclear hormone receptor
- AR (androgen receptor): antagonist; mechanism of action; pIC50 7.432; nuclear hormone receptor
- OPRM1 (opioid receptor mu 1): pKi 6.053; gpcr

Compound: cyproterone acetate
